TG(14:1(9Z)/18:0/20:2n6)
Homo sapiens, Harmonizome dataset HMDB Metabolites of Enzymes

Link: http://www.hmdb.ca/metabolites/HMDB47803
Set type: metabolite
Association: protein-metabolite associations by manual literature curation
Measurement: association by literature curation

Genes (34):
- APOA1 (apolipoprotein A1)
- APOA4 (apolipoprotein A4)
- APOA5 (apolipoprotein A5)
- APOB (apolipoprotein B)
- APOC3 (apolipoprotein C3)
- APOE (apolipoprotein E)
- CD36 (CD36 molecule (CD36 blood group))
- CEL (carboxyl ester lipase)
- CES1 (carboxylesterase 1)
- CETP (cholesteryl ester transfer protein)
- CPT1A (carnitine palmitoyltransferase 1A)
- CPT1B (carnitine palmitoyltransferase 1B)
- CPT2 (carnitine palmitoyltransferase 2)
- DGAT1 (diacylglycerol O-acyltransferase 1)
- DGAT2 (diacylglycerol O-acyltransferase 2)
- LIPA (lipase A, lysosomal acid type)
- LIPC (lipase C, hepatic type)
- LIPE (lipase E, hormone sensitive type)
- LIPF (lipase F, gastric type)
- LIPG (lipase G, endothelial type)
- LPL (lipoprotein lipase)
- MGLL (monoglyceride lipase)
- MOGAT1 (monoacylglycerol O-acyltransferase 1)
- MOGAT2 (monoacylglycerol O-acyltransferase 2)
- MOGAT3 (monoacylglycerol O-acyltransferase 3)
- MTTP (microsomal triglyceride transfer protein)
- P4HB (prolyl 4-hydroxylase subunit beta)
- PLB1 (phospholipase B1)
- PNLIP (pancreatic lipase)
- PNLIPRP1 (pancreatic lipase related protein 1)
- PNLIPRP2 (pancreatic lipase related protein 2 (gene/pseudogene))
- PNPLA3 (patatin like domain 3, 1-acylglycerol-3-phosphate O-acyltransferase)
- PNPLA4 (patatin like domain 4, phospholipase and triacylglycerol lipase)
- SLC27A1 (solute carrier family 27 member 1)
